Organism: Sus scrofa
Source: Gene Ontology annotations
Aspect: molecular function
Evidence codes: IBA biological aspect of ancestor; IEA electronic annotation

Genes annotated directly (6):
- CCR1: enables, IEA
- CXCR4: enables, IBA; IEA
- ACKR1: enables, IEA
- ACKR5: enables, IEA
- ACKR2: enables, IBA; IEA
- CCR6: enables, IBA; IEA

Genes annotated directly: enables, IBA (15):
CXCR5 CCRL2 LOC100515345 CCR8 LOC100124654 CCR4 CCR9 GPR25 A0A5G2QVF6 CCR2 BDKRB2 ACKR3 CXCR6 CXCR3 CX3CR1

Further genes annotated to more specific terms (1):
- CCR5

GO term: C-C chemokine binding
Binding to a C-C chemokine; C-C chemokines do not have an amino acid between the first two cysteines of the characteristic four-cysteine motif.
Identifier: GO:0019957
Parent terms: is a chemokine binding
Child terms with annotated genes: chemokine (C-C motif) ligand 2 binding (1); chemokine (C-C motif) ligand 12 binding (1); chemokine (C-C motif) ligand 7 binding (2); chemokine (C-C motif) ligand 5 binding (2)
